GO term: riboflavin kinase activity
Species: Candidozyma auris
Database: Gene Ontology annotations
Description: Catalysis of the reaction: ATP + riboflavin = ADP + FMN + 2 H+.
Identifier: GO:0008531
Parent terms: is a kinase activity; is a phosphotransferase activity, alcohol group as acceptor
Aspect: molecular function
Evidence codes: IEA electronic annotation

Genes annotated directly (1):
- CJI97_005311: enables, IEA
